Gene set: inositol phosphate biosynthetic process
Species: Homo sapiens
Database: Harmonizome dataset GO Biological Process Annotations 2025
Description: The chemical reactions and pathways resulting in the formation of an inositol phosphate, 1,2,3,4,5,6-cyclohexanehexol, with one or more phosphate groups attached. (Gene Ontology, GO_0032958)
Link: http://amigo.geneontology.org/amigo/term/GO:0032958
Set type: biological process
Association: gene-biological process associations from curated gene annotations
Measurement: association by literature curation

Genes (11):
- IP6K1 (inositol hexakisphosphate kinase 1)
- IP6K2 (inositol hexakisphosphate kinase 2)
- PPIP5K2 (diphosphoinositol pentakisphosphate kinase 2)
- SYCP2 (synaptonemal complex protein 2)
- IP6K3 (inositol hexakisphosphate kinase 3)
- ITPKC (inositol-trisphosphate 3-kinase C)
- ITPKB (inositol-trisphosphate 3-kinase B)
- PPIP5K1 (diphosphoinositol pentakisphosphate kinase 1)
- IPPK (inositol-pentakisphosphate 2-kinase)
- ITPKA (inositol-trisphosphate 3-kinase A)
- IPMK (inositol polyphosphate multikinase)
